GO term: determination of left/right asymmetry in lateral mesoderm
Species: Gallus gallus
Database: Gene Ontology annotations
Description: The establishment of the lateral mesoderm with respect to the left and right halves.
Identifier: GO:0003140
Parent terms: is a determination of left/right symmetry; part of lateral mesoderm development
Aspect: biological process
Evidence codes: IDA direct assay; IEA electronic annotation

Genes annotated directly (3):
- CER1 (cerberus 1, DAN family BMP antagonist): involved in, IDA PMID:17507406
- SHH (sonic hedgehog): involved in, IEA
- SMO (smoothened, frizzled class receptor): involved in, IEA
